# acetylcholine receptor regulator activity

Organism: Xenopus tropicalis
Source: Gene Ontology annotations
Aspect: molecular function
Evidence codes: IBA biological aspect of ancestor; IEA electronic annotation

Interacting (directly or indirectly) with acetylcholine receptors such that the proportion of receptors in the active form is changed.

Genes annotated directly (4):
- agrn (agrin): enables, IBA
- lypd6 (LY6/PLAUR domain containing 6): enables, IEA
- lypd6b (LY6/PLAUR domain containing 6B): enables, IEA; IBA
- tmem35a (transmembrane protein 35A): enables, IBA

Identifier: GO:0030548
Parent terms: is a neurotransmitter receptor regulator activity
Child terms with annotated genes: acetylcholine receptor inhibitor activity (1)
